Organism: Caenorhabditis elegans
Source: WormEnrichr library GO Molecular Function 2018
Set type: genes annotated to a Gene Ontology molecular function

Genes (11):
- mgl-3 (G-protein coupled receptors family 3 profile domain-containing protein)
- C30A5.10 (uncharacterized protein)
- glr-1 (Glutamate receptor 1)
- glr-6 (Glutamate receptor ionotropic, kainate 2;Ionotropic glutamate receptor C-terminal domain-containing protein)
- glr-8 (Ionotropic glutamate receptor L-glutamate and glycine-binding domain-containing protein)
- glr-3 (Glutamate receptor ionotropic, kainate glr-3)
- glr-5 (GLutamate Receptor family (AMPA))
- glr-4 (GLutamate Receptor family (AMPA))
- mgl-2 (G-protein coupled receptors family 3 profile domain-containing protein)
- mgl-1 (G-protein coupled receptors family 3 profile domain-containing protein;putative metabotropic glutamate receptor mgl-1)
- F35H10.10 (G-protein coupled receptors family 3 profile domain-containing protein)

Set: glutamate receptor activity (GO:0008066)
